Transcription factor: E2F4 (E2F transcription factor 4)
Species: Homo sapiens
Database: ChEA3 tissue library, hematopoietic
Content: genes co-expressed with the factor in samples of this tissue

Co-expressed genes (300):
GYPA, PIGQ, SLC4A1, TRIM10, AHSP, EPB42, HMBS, CPOX, SLC25A37, ALAS2, MAP2K3, ACHE, HEMGN, ABCB10, YPEL4, R3HDM2P2, HBD, DMTN, FECH, KEL, SLC2A1, WDR81, GYPC, EPOR, BSG,
HDGF, CCND3P2, KLF1, BLVRB, ANK1, EIF2AK1, CA2, PAQR9, SPTB, RANBP10, RNF123, PRDX2, TSPAN17, JAZF1, ALAD, RAB3IL1, SLC25A39, EPB41, OR10AK1P, HK1, TMEM63B, OSBP2, ABCB6, SLC6A8, RHAG,
E2F2, HBB, STK11, TNS1, POMGNT2, FOXO4, HES6, CR1L, TRAK2, SLC36A1, DHRS13, SRY, MYL4, PCBP1, GYPB, NCEH1, RP4-775C13.3, GUK1, NCAPH, SLC6A9, BCL2L1, FKBP8, PLEK2, GLRX5, UBAC1,
PPP2R5B, SPTA1, SELENBP1, TMBIM1, TLCD4, COX6CP14, MINPP1, CHST2, KLHDC8A, TSPO2, XPO7, NHLRC4, CEACAMP2, NUDT4B, NUDT4P2, A4GALT, HBM, SLC38A5, CDC34, RHCE, UBTF, TBC1D22B, AP2A1, MIGA2, STRADB,
PHOSPHO1, TMCC2, MED25, HIRA, TUBB2A, MGAT3, RP3-465N24.5, HBA2, RRM2, DNAJA4, FHDC1, AQP1, RAB6B, CA1, SLC1A5, SH3GLB2, HBA1, TANGO2, SLC30A1, HECTD4, PIM1, ARHGAP23, FAM117A, RAD23A, SLC22A23,
RAP1GAP, KIFC1, RP11-134L4.2, ATOSB, SERPINH1P1, TUBB4B, ELMO3, MAF1, RBM38, ELOVL1, MTMR8, CPEB4, CLK3, ERFE, GMPR, CPSF1P1, DNAJB2, E2F8, KAT2B, SRXN1, TUBG1, KCNH2, RP11-372E1.7, SNCA, UBXN6,
SH3BP5L, LL22NC03-30E12.13, AMMECR1, TESC, GSK3A, XK, MIMS2, IDH2, NATD1, FZR1, MAZ, NPHP4, RBMY1KP, RPIA, HMGB2, RILP, SPTSSB, GPT, KLF13, HMMR, AQP3, ZNF777, TMEM86B, WDTC1, VN1R42P,
BPGM, TMOD1, KIR2DS3, CENPU, CCNA2, FURIN, TFRC, PKDCC, SOX6, YBX3, FBXO7, UROS, SOFU1, RPL23AP81, PNP, H2AX, LDB1, GTPBP1, ORC1, MKNK2, UBAP1, PKLR, PIN4P1, ZNF653, NDOR1,
NUTM2A, NEURL4, RACGAP1, KIF26A, DCAF15, CARM1, EHBP1L1, SLC7A5, IFIT1B, DDB1, TOP1, CA3, ADD2, CALM3, NUDT4, DNAJC19P1, SNRNP200, EIF4G1, CDK1, NFE2, CLCN4, STOM, CD36, SPAG5, SREBF1,
SMIM5, DCAF12, SART1, ROGDI, MAP2K2, TRAF7, FABP5P10, CDKN2C, ZER1, SCYL1, GFUS, AKAP8L, TTLL12, RIPOR3, MKI67, NFYA, ERMAP, UBE3C, ANAPC2, CTC-756D1.1, EGLN2, SHISA7, ABHD5, IP6K1, TNXB,
ARVCF, PCNA, ATP6V0CP2, ANKRD9, UBE2H, TFR2, UBE2M, RP11-588L15.1, RFPL2, RECQL4, R3HDM4, WNK1, TRIM58, ACADS, HSF1, SENP3, ACKR1, PIK3R2, AC007899.3, LRRC14, RP11-161H23.8, UBE2O, MOB2, GRK6, TENT5C,
MGAT4B, MAST2, IFRD2, BTNL10P, OMP, NOP9, PNPLA6, REEP4, TACC3, TMEM250, CCDC71L, MKRN1, MRGPRE, RP11-343C2.11, USP5, TSC22D4, USP19, GLYR1, RP11-730A19.9, WASH5P, AC073850.6, VCP, NFIX, TSPAN5, TET3
